# transitional one stage B cell differentiation

Organism: Rattus norvegicus
Source: Gene Ontology annotations
Aspect: biological process
Evidence codes: ISO sequence orthology

The process in which immature B cells from the bone marrow acquire the specialized features of T1 stage B cells in the spleen. T1 stage B cells do not express either CD23 or CD21.

Genes annotated directly (2):
- Abl1 (ABL proto-oncogene 1, non-receptor tyrosine kinase): acts upstream of or within, ISO
- Tnfsf13b (TNF superfamily member 13b): acts upstream of or within, ISO

Identifier: GO:0002333
Synonyms: T1 stage B cell differentiation; transitional one stage B lymphocyte differentiation; transitional one stage B-cell differentiation; transitional one stage B-lymphocyte differentiation
Parent terms: is a transitional stage B cell differentiation
